Disease: Eosinophilic Myocarditis
Species: Homo sapiens
Database: Rat Genome Database disease ontology annotations
Description: Inflammation in the heart muscle that is caused by the infiltration and destructive activity of a type of white blood cell, the eosinophil. (Wikipedia)
Identifier: DOID:9009184
Parent terms: is a myocarditis
Evidence codes: ISO sequence orthology

Genes annotated directly (2):
- ICAM1 (intercellular adhesion molecule 1): treatment, ISO PMID:9822282
- ITGB2 (integrin subunit beta 2): treatment, ISO PMID:9822282
